cellular response to leucine (GO:0071233)
Drosophila melanogaster, FlyEnrichr library GO Biological Process GeneRIF

Set type: genes linked to the term through PubMed papers that mention both

Genes (11):
- crc (cryptocephal)
- cry (cryptochrome)
- dimm (dimmed)
- foxo (forkhead box, sub-group O)
- Gprk2 (G protein-coupled receptor kinase 2)
- hiw (highwire)
- jet (jetlag)
- ltl (larval translucida)
- SkpA (SKP1-related A)
- tim (timeless)
- wnd (wallenda)
